# TNIK human kinase ARCHS4 coexpression

Organism: Homo sapiens
Source: Enrichr library ARCHS4 Kinases Coexp
Set type: genes whose expression correlates most with the named gene across public RNA-seq samples
Resource: http://amp.pharm.mssm.edu/archs4

Genes (299):
ABI2 ADAM22 ADAM23 ADCY1 ADCY5 ADD1 ADD2 ADGRB3 ADGRL3 AFDN AFF2 AGAP1 AGPAT4 AJAP1 AKAP11 AKT3 ANK2 ANK3 ANKRD50 APBA1 APC APP ARHGAP21 ARHGAP35 ARHGEF7
ARHGEF9 ARNT2 ATP8A1 ATP9A AUTS2 B3GAT1 BASP1 BCL11B BLTP1 BOD1L1 BPTF BSN C4orf50 CACNA1E CACNA2D1 CADM2 CADM4 CAMK4 CAMSAP1 CAMSAP2 CASK CCDC88A CDH20 CDH4 CDK5R1
CDON CDS2 CEP170 CFAP107 CFDP1 CHD3 CHL1 CLCN3 CLIP2 CNKSR2 COL1A2 CORO2B CRACD CSRNP3 CTNNA2 CTNND2 DCLK1 DCLK2 DDX17 DDX6 DENND11 DGKI DIRAS1 DLG2 DNAJC6
DOCK4 DPP10 DPYSL3 DST DTNA DYNC1H1 DYNC1LI2 DYRK1A EFNB2 EIF3CL ELAVL3 ELMOD1 ENC1 ENO2 EPB41L3 EPS15 ERBIN ERC2 FAM168A FAM219A FAT3 FBXO11 FNBP1L FRMD4A FRRS1L
FUBP3 FUT9 FYN G3BP2 GABBR1 GABRB3 GALNT17 GDF10 GNAO1 GNB1 GNG2 GRIA1 GRIA2 GRIK5 GRIN2B GSK3B GUCY1A2 HECTD4 HERC1 HEY1 HIPK2 HIVEP2 HK1 HMGCR HMGCS1
HNRNPA2B1 HNRNPA3P6 HTT IDS IGFBP2 IL17RD INPP4A ITSN1 JPH4 KALRN KAT6A KBTBD11 KCNQ2 KCNQ3 KDM3B KIAA0408 KIAA1549L KIDINS220 KIF1A KIF21A KIF21B KIF26B KIF2A KIF3C KIF5C
KLC1 KLF12 KSR1 LDLRAD4 LIFR LMTK3 LONRF2 LRP1B LRRC7 LRRN1 LSM14A MACF1 MAGI1 MAP2 MAP4K4 MAPK6 MAPT MARCKSL1 MB21D2 MEGF10 MEGF8 MRAP2 MYCBP2 MYEF2 MYH10
MYO5A NCAM1 NCAN NCOA1 NDFIP1 NEO1 NES NFASC NLGN4X NMNAT2 NOVA1 NPAS3 NR3C2 NREP NSD3 NSG2 NTRK2 NTRK3 NUCLEOLIN NYAP1 PAFAH1B1 PBX1 PCDH10 PCDHGB6 PCLO
PDZD4 PEG10 PGM2L1 PIP4K2B PITPNC1 PKIA PLXNA2 PLXNA4 POU3F3 PPFIA2 PPM1B PPP2R2B PRKCB PROKR1 PRRC2B PTN PTPN11 PTPRA PTPRD PTPRG PTPRS PTPRZ1 PXDNL QKI RAB6B
RABGAP1 RAP2A RBFOX1 RGS8 ROBO1 RP11-397G17.1 RP3-403A15.5 RSF1 RUFY3 SACS SBK1 SCARB2 SCN2A SCN3B SCN8A SDC3 SDK1 SECISBP2L SEMA6A SEPTIN3 SERINC1 SETBP1 SFPQ SHC3 SIPA1L1
SIPA1L2 SLAIN1 SLC1A2 SLC22A23 SMARCC2 SNN SORCS3 SORT1 SPTAN1 SPTBN1 STK36 STOX2 STRN SYNE1 SYNJ1 SYT11 TAOK1 TCAF1 TENM3 TET3 TMEFF1 TMEM132B TMEM178B TMEM65 TMOD2
TNFRSF8 TRIB2 TRIM2 TRIM67 TTYH3 TUBA1A TUBB2B UBE2H UBR5 UNC13A VANGL2 VEGFA VPS13D WDFY3 WSCD1 YLPM1 YWHAG YWHAH ZCCHC14 ZIC1 ZMIZ1 ZNF532 ZRANB1 ZSWIM6
